Organism: Candida parapsilosis CDC317
Source: Gene Ontology annotations
Aspect: molecular function
Evidence codes: IEA electronic annotation

Genes annotated directly: enables, IEA (4):
- KIP2 (Kip2p)
- KIP3 (tubulin-dependent ATPase)
- KAR3 (Kar3p)
- CPAR2_106730 (uncharacterized protein)

GO term: microtubule motor activity
A motor activity that generates movement along a microtubule, driven by ATP hydrolysis.
Identifier: GO:0003777
Synonyms: ATP-dependent microtubule motor activity
Parent terms: is a cytoskeletal motor activity; is a polypeptide conformation or assembly isomerase activity; is a ATP-dependent activity
